# 16597596-TableS2-3

Organism: Homo sapiens
Source: Harmonizome dataset GeneSigDB Published Gene Signatures
Set type: PubMedID
Association: gene-PubMedID associations by PubMedID of publication reporting gene signature
Measurement: association by data aggregation

Genes (49):
- ACD (ACD shelterin complex subunit and telomerase recruitment factor)
- ALG8 (ALG8 alpha-1,3-glucosyltransferase)
- BCAT2 (branched chain amino acid transaminase 2)
- BCS1L (BCS1 ubiquinol-cytochrome c reductase complex chaperone)
- BDH1 (3-hydroxybutyrate dehydrogenase 1)
- CDIPT (CDP-diacylglycerol--inositol 3-phosphatidyltransferase)
- COMMD4 (COMM domain containing 4)
- COPS7A (COP9 signalosome subunit 7A)
- CYB561D2 (cytochrome b561 family member D2)
- CYRIA (CYFIP related Rac1 interactor A)
- DCAF7 (DDB1 and CUL4 associated factor 7)
- DHRS3 (dehydrogenase/reductase 3)
- DPAGT1 (dolichyl-phosphate N-acetylglucosaminephosphotransferase 1)
- DYNLL1 (dynein light chain LC8-type 1)
- ECH1 (enoyl-CoA hydratase 1)
- EXOSC2 (exosome component 2)
- G3BP1 (G3BP stress granule assembly factor 1)
- GART (phosphoribosylglycinamide formyltransferase, phosphoribosylglycinamide synthetase, phosphoribosylaminoimidazole synthetase)
- GCDH (glutaryl-CoA dehydrogenase)
- GPAA1 (glycosylphosphatidylinositol anchor attachment 1)
- HERPUD1 (homocysteine inducible ER protein with ubiquitin like domain 1)
- IFT27 (intraflagellar transport 27)
- IL10RA (interleukin 10 receptor subunit alpha)
- IREB2 (iron responsive element binding protein 2)
- MALT1 (MALT1 paracaspase)
- MRPL40 (mitochondrial ribosomal protein L40)
- MRPS11 (mitochondrial ribosomal protein S11)
- PCYT2 (phosphate cytidylyltransferase 2, ethanolamine)
- PIGF (phosphatidylinositol glycan anchor biosynthesis class F)
- POP5 (POP5 ribonuclease P/MRP subunit)
- PPP1R16B (protein phosphatase 1 regulatory subunit 16B)
- RAB9A (RAB9A, member RAS oncogene family)
- RABEPK (Rab9 effector protein with kelch motifs)
- RALA (RAS like proto-oncogene A)
- RBM10 (RNA binding motif protein 10)
- SCAP (SREBF chaperone)
- SDS (serine dehydratase)
- SLC25A11 (solute carrier family 25 member 11)
- SLC38A10 (solute carrier family 38 member 10)
- SMAD3 (SMAD family member 3)
- SNX17 (sorting nexin 17)
- SP100 (SP100 nuclear body protein)
- TAB2 (TGF-beta activated kinase 1 (MAP3K7) binding protein 2)
- TRAPPC12 (trafficking protein particle complex subunit 12)
- UBE3B (ubiquitin protein ligase E3B)
- UBTF (upstream binding transcription factor)
- UROS (uroporphyrinogen III synthase)
- YIF1A (Yip1 interacting factor homolog A, membrane trafficking protein)
- ZFTRAF1 (zinc finger TRAF-type and ring finger containing 1)

Study: PMID:16597596
Link: http://genesigdb.org/genesigdb/signaturedetail.jsp?signatureId=16597596-TableS2-3
